# presumptive shield

Organism: Danio rerio
Source: Alliance of Genome Resources curated wild-type expression
Aspect: zebrafish anatomy

Presumptive structure fated to become the shield.  Defined by fate mapping.

Genes expressed here (17):
- acvr1ba (activin A receptor type 1Ba): (Blastula:30%-epiboly, RNA in situ) PMID:9012495
- admp (anti-dorsalizing morphogenic protein): (Blastula:30%-epiboly, RNA in situ) PMID:11748836; (Blastula:30%-epiboly, RNA in situ) PMID:32064309
- chrd (chordin): (Gastrula:50%-epiboly, RNA in situ) PMID:16873584; (Gastrula:50%-epiboly, RNA in situ) PMID:9441687; 4 more
- cth1 (cysteine three histidine 1): (Gastrula:50%-epiboly, RNA in situ) PMID:10370129
- dharma (dharma): (Blastula:30%-epiboly, RNA in situ) PMID:21937870; (Blastula:30%-epiboly, RNA in situ) PMID:18652819; 1 more
- dkk1b (dickkopf WNT signaling pathway inhibitor 1b): (Blastula:30%-epiboly, RNA in situ) PMID:18652819
- fstl1b (follistatin like 1b): (Gastrula:50%-epiboly, RNA in situ) PMID:16890217
- gsc (goosecoid): (Gastrula:Germ-ring, RNA in situ) PMID:19668196; (Gastrula:Germ-ring, RNA in situ) PMID:21467072; 19 more
- kirrel2 (kirre like nephrin family adhesion molecule 2): (Gastrula:50%-epiboly, RNA in situ) PMID:17529975
- lrig3 (leucine-rich repeats and immunoglobulin-like domains 3): (Blastula:30%-epiboly, RNA in situ) PMID:18287203
- ndr1 (nodal-related 1): (Blastula:30%-epiboly, RNA in situ) PMID:18652819; (Blastula:30%-epiboly, RNA in situ) PMID:21396359
- nfr (notochord formation related): (Gastrula:50%-epiboly, RNA in situ) PMID:19688271
- nkx6-1 (NK6 homeobox 1): (Gastrula:50%-epiboly, RNA in situ) PMID:15456722
- nog1 (noggin 1): (Gastrula:50%-epiboly, RNA in situ) PMID:10491267
- noto (notochord homeobox): (Gastrula:50%-epiboly, RNA in situ) PMID:22142964; (Gastrula:50%-epiboly, RNA in situ) PMID:16873584; 2 more
- shha (sonic hedgehog signaling molecule a): (Gastrula:50%-epiboly, RNA in situ) PMID:17157288
- tbxta (T-box transcription factor Ta): (Gastrula:50%-epiboly, RNA in situ) PMID:10490647

Identifier: ZFA:0001121
Parent terms: is a presumptive structure
